# centrosome

Organism: Danio rerio
Source: Gene Ontology annotations
Aspect: cellular component
Evidence codes: IBA biological aspect of ancestor; IDA direct assay; IEA electronic annotation; ISS sequence or structural similarity

A structure comprised of a core structure (in most organisms, a pair of centrioles) and peripheral material from which a microtubule-based structure, such as a spindle apparatus, is organized. Centrosomes occur close to the nucleus during interphase in many eukaryotic cells, though in animal cells it changes continually during the cell-division cycle.

Genes annotated directly (13):
- snx10a (sorting nexin 10a): colocalizes with, ISS | located in, IEA
- map9 (microtubule-associated protein 9): located in, IDA PMID:24553125
- irag2 (inositol 1,4,5-triphosphate receptor associated 2): located in, IDA PMID:22542100; IEA
- ofd1 (OFD1 centriole and centriolar satellite protein): is active in, IBA | located in, IDA PMID:18971206
- kiz (kizuna centrosomal protein): is active in, IBA | located in, IEA; ISS
- ippk (inositol-pentakisphosphate 2-kinase): located in, IDA PMID:18056639
- cdc14aa (cell division cycle 14Aa): located in, IDA PMID:23027426; IEA
- hook2 (hook microtubule tethering protein 2): located in, IDA PMID:30674580
- sass6 (SAS-6 centriolar assembly protein): is active in, IBA | located in, IDA PMID:17950723; IEA
- ssx2ipa (synovial sarcoma, X breakpoint 2 interacting protein a): located in, IDA PMID:24397932
- jtb (jumping translocation breakpoint): colocalizes with, IBA | located in, IEA
- atp6v0d1 (ATPase H+ transporting V0 subunit d1): colocalizes with, ISS
- als2a (alsin Rho guanine nucleotide exchange factor ALS2 a): is active in, IBA | located in, ISS

Genes annotated directly: located in, IEA (100):
akap9, alms1, arl2bp, arl3a, atm, birc6, ccdc124, ccdc85b, cct8, cep120, cep126, cep128, cep290, cep350, cep41, cep55l, cep70, cep76, cep83, cep97, chek1, ckap5, clasp1a, clasp2, crmp1,
cspp1a, cyld, cyld2, cyld3, cyldl, dcaf1, dcaf12, dctn4, ddx11, dhx9, dync2li1, dzank1, fam110b, fbxl7, fign, flii, fsd1, haus3, haus6, hnrnpub, katna1, katnal1, katnb1, kif15, kifc3,
klhl22, lats2, lca5, limk2, lrrc45, lrwd1, lzts2a, lzts2b, mapk3, mapre1a, mapre1b, mllt11, ndc80, nek6, nek7, nek8, nin, ninl, nme7, nup62l, pafah1b1a, pafah1b1b, pcm1, pcnt, plk3,
ppp4ca, ppp4cb, rabep2, rabgap1, rabl3, rilp, rpgra, rpgrb, rps7, rttn, si:ch211-232h12.2, si:ch211-257p13.3, slf1, slmapa, spast, spout1, tbccd1, tbcd, topbp1, trip4, ttc28, tubgcp3, tubgcp6, wdr35, yes1

Genes annotated directly: located in, ISS; IEA (25):
tent5c, plk4, bicdl1, usp33, dtl, ppp1r35, cep63, tchp, cep89, ppp1r42, kat2b, mastl, usp20, rilpl2, tapt1b, rtraf, ccdc22, rab11fip3, arl3b, ccdc61, kat2a, plekha7a, cep72, rilpl1, saxo6

Genes annotated directly: is active in, IBA (44):
dync1li1, spice1, aurkb, ssna1, si:ch73-95l15.5, cetn2, dync1li2, gpatch11, rock2b, ppp2r3c, mplkip, ift20, cdc14b, ccdc88c, cetn4, plk2a, brsk2b, cep85, cep19, npm1a, kif2a, als2b, odf2b, si:ch211-140l13.3, haus2,
cep20, pde4dip, cep78, wrap73, cep135, arhgef10, npm1b, luzp1, lrrcc1, odf2a, ccdc77, cdk5rap2, cep85l, numa1, hook1, kif2c, ttc12, tacc1, ccdc88b

Genes annotated directly: located in, ISS (7):
dclre1b bccip b9d2 h2ax b9d1 sirt2 apc

Genes annotated directly: is active in, IBA | located in, IEA (9):
- cdc14ab (cell division cycle 14Ab)
- cep43 (centrosomal protein 43)
- cep57l1 (centrosomal protein 57, like 1)
- cspp1b (centrosome and spindle pole associated protein 1b)
- dctn2 (dynactin subunit 2)
- ndel1a (nudE neurodevelopment protein 1-like 1a)
- ndel1b (nudE neurodevelopment protein 1-like 1b)
- sdccag8 (SHH signaling and ciliogenesis regulator sdccag8)
- unc119a1 (unc-119 lipid binding chaperone a1)

Genes annotated directly: is active in, IBA | located in, ISS; IEA (4):
- cfap96 (cilia and flagella associated protein 96)
- entr1 (endosome associated trafficking regulator 1)
- mzt1 (mitotic spindle organizing protein 1)
- mzt2b (mitotic spindle organizing protein 2B)

Shown not to apply (1):
- cdc14b : located in, IDA PMID:21177342

Further genes annotated to more specific terms (17):
cep192 ccdc14 ccdc13 wdr90 zmynd10 ccdc18 cep131 mib1 bbs4 aldob bbs2 dzip1 tbc1d31 cfap263 cstpp1 bbs5 si:dkey-243i1.1

Identifier: GO:0005813
Parent terms: is a microtubule organizing center
Child terms with annotated genes: pericentriolar material (1); spindle pole centrosome (2); centriolar satellite (22)
